Kinase: MAST1 (microtubule associated serine/threonine kinase 1)
Species: Homo sapiens
Database: KEA3, ARCHS4.coexp library
Content: genes co-expressed with the kinase across public RNA-seq samples

Co-expressed genes (300):
ADAM11, ADCY1, ADGRB1, ADGRB2, ADGRL1, AGAP2, AGO3, ANKLE2, ANKRD24, APBA1, APBA2, APBB1, APC2, APLP1, ARHGAP33, ARHGDIG, ARHGEF4, ARHGEF9, ARNT2, ARPIN, ASPNAT, ATCAY, ATP1A3, ATP2B2, ATP2B3,
ATP6V0A1, B3GAT1, B4GALNT4, BLOC1S6, BRSK1, BRSK2, BSN, C5AR2, CA11, CA5A, CACNA1A, CACNG7, CACNG8, CADM3, CALM3, CALY, CAMK2A, CAMK2B, CASKIN1, CDK5R1, CDK5R2, CELF3, CELF5, CEND1, CFAP74,
CHD5, CHRM1, CHST1, CHST12, CLIP3, CLSTN3, CNTNAP1, CPLX1, CPLX2, CRMP1, CRTC1, CTNNA2, CTNND2, DAPK2, DDN, DDX17, DIRAS1, DIRAS2, DISP2, DLG4, DLGAP1, DLGAP3, DNAJC6, DNM1, DOC2A,
DOC2B, DOCK3, DPYSL5, DUSP8, EBPL, ELAVL3, ENO2, EPB41L1, EPB41L4A, EPN1, FAIM2, FAM131A, FAM131B, FAM163B, FAM171A2, FAM219A, FAM221A, FBXL16, FBXL20, FBXO44, FRRS1L, GABBR1, GABBR2, GABPB2, GABRD,
GALNT9, GATD1, GDI1, GEMIN6, GNAO1, GNG3, GPR162, GRIK5, GRIN1, HCN2, HERC2, HPCAL4, IDS, INA, IQSEC3, IRGQ, JPH3, JPH4, KCNA2, KCNB1, KCNC1, KCNJ4, KCNJ9, KCNN1, KCNQ2,
KCNT1, KIAA0513, KIF1A, KIF1B, KIF3C, KIF5A, KIF5C, KNDC1, LGI3, LHFPL4, LINC02210, LINGO1, LMTK3, LRRC4B, LY6G5B, LY6H, LYNX1, MAGEB10, MAN1C1, MAP1A, MAP2, MAP3K10, MAPK8IP1, MAPK8IP2, MAPK8IP3,
MAPRE3, MAPT, MCF2L, MCF2L2, MDGA1, MDM4, METTL2B, MGAT3, MGAT5B, MPPED1, MPV17L, MTURN, MYT1L, NAPB, NCAM1, NCDN, NCS1, NDRG4, NFASC, NGEF, NMNAT2, NOL9, NPTXR, NRXN2, NRXN3,
NSG2, NYAP1, OLFM1, OPA3, ORAI2, PACSIN1, PALM, PDXP, PDZD4, PEX26, PGBD5, PHC3, PHF24, PHYHIP, PIANP, PKD1, PLCXD1, PNCK, PNMA2, PNMA8A, PNMA8B, POLR2J3, PPFIA3, PPFIA4, PPP2R2C,
PRKAR1B, PRKCG, PRR36, PRRT1, PRRT2, PSD, RAB3A, RAB6B, RBFOX1, RBFOX3, REEP2, RFWD3, RGS11, RILPL1, RIMS3, RIMS4, RNF112, RNF157, RPH3A, RPP14, RPS20P22, RPS6KA5, RTN1, RUNDC3A, SCAMP5,
SCN2B, SCN3B, SEPTIN3, SEPTIN5, SEZ6L2, SH3GL2, SHANK1, SLC12A5, SLC17A7, SLC22A17, SLC35E3, SLC6A17, SLC8A2, SMAD2, SMIM10L2A, SNAP91, SNCB, SNPH, SPIRE2, SPRYD4, SPTBN2, SPTBN4, SRCIN1, SRRM3, STMN3,
STMN4, STX1A, STX1B, STXBP1, SULT4A1, SV2A, SV2B, SVOP, SYN1, SYN2, SYNGR1, SYNGR3, SYP, SYT11, SYT5, TAFA5, TAGLN3, TLCD3B, TMEM130, TMEM151A, TMEM151B, TMEM192, TMEM59L, TMOD2, TPPP,
TRAF3IP2, TRIM72, TRIM73, TSLIG3C, TSPAN10, TTBK1, TTC9B, TUBB2A, TUBB2B, TUBB4A, TYRO3, UNC13A, UNC5A, VAMP2, YIPF4, ZBTB8A, ZBTB8B, ZDHHC24, ZNF101, ZNF382, ZNF445, ZNF556, ZNF713, ZNF791, ZNF793
